Organism: Rattus norvegicus
Source: Alliance of Genome Resources disease annotations
Evidence codes: IEA electronic annotation

Associated genes (1):
- Bpnt2 (3'(2'), 5'-bisphosphate nucleotidase 2): implicated via orthology, IEA based on BPNT2 (Hsa), Bpnt2 (Mmu)

Disease: chondrodysplasia with joint dislocations gPAPP type
An osteochondrodysplasia characterized by prenatal onset of disproportionate short stature, shortening of the limbs, joint hyperlaxity and/or dislocations, micrognathia, cleft palate, brachydactyly, short metacarpals, supernumerary carpal ossification centers and dysmorphic facial features that has material basis in homozygous or compound heterozygous mutation in the IMPAD1 gene on chromosome 8q12.
Identifier: DOID:0112224
Synonyms: BPNT2-RELATED CONDITION; GPAPP deficiency
Parent terms: is a autosomal recessive disease; is a osteochondrodysplasia; is a Joint Instability
